# utilization of carbon source: absent (oleate)

Organism: Saccharomyces cerevisiae S288C
Source: Saccharomyces Genome Database phenotype annotations

Genes whose perturbation gives this phenotype (6):
- MDM30 (SCF ubiquitin ligase complex subunit MDM30): null, classical genetics, defective for growth on oleate-containing media; rescued by increased expression of FZO1 PMID:38669296
- PEX14 (Pex14p): null, classical genetics PMID:9312008
- PEX15 (Pex15p): null, classical genetics PMID:9405362
- PEX3 (Pex3p): null, classical genetics PMID:27392156
- PXP2 (Pxp2p): overexpression, classical genetics, overexpression of GFP fusion construct with GPD1 promoter PMID:27392156
- TRA1 (histone acetyltransferase TRA1): null, classical genetics, inability to use the fatty acid oleate as carbon source PMID:36315064

Parent terms: is a utilization of carbon source: absent
